regulation of DNA repair
Candida albicans SC5314, Gene Ontology annotations

Any process that modulates the frequency, rate or extent of DNA repair.

Identifier: GO:0006282
Parent terms: is a regulation of DNA metabolic process; is a regulation of cellular response to stress
Regulates: regulates DNA repair
Child terms with annotated genes: positive regulation of DNA repair (2); regulation of double-strand break repair (1)
Aspect: biological process
Evidence codes: IBA biological aspect of ancestor; IEA electronic annotation

Genes annotated directly (2):
- HRR25 (serine/threonine protein kinase): acts upstream of or within, IEA | involved in, IBA
- HST3 (NAD-dependent histone deacetylase): acts upstream of or within, IEA

Further genes annotated to more specific terms (3):
- CDC7 (serine/threonine protein kinase)
- DBF4 (protein serine/threonine kinase activating protein)
- PSY2 (Psy2p)
